# Annular Pancreas

Organism: Homo sapiens
Source: Enrichr library GeDiPNet 2023
Set type: genes associated with a disease
Resource: http://gedipnet.bicnirrh.res.in/

Genes (14):
MYCN SETBP1 PRDM16 KCNAB2 SKI RFX6 RERE FLI1 GABRD SIK3 FOXF1 RARB STRA6 RECQL4
